PMC6262310-Table 5.XLSX-miR-200-ZBTB16 ZBTB16
Homo sapiens, Enrichr library Rummagene transcription factors

Study: PMC6262310
Set type: gene sets mined from supplementary tables of open-access papers
Resource: https://rummagene.com/

Genes (11):
TUBB, SOCS5, GLI2, FOXP1, PRDM1, ATP11C, PRDM16, ARID4A, PREX1, ZEB1, PRKCA
